mid-late elongation-stage spermatid
Drosophila melanogaster, FlyBase phenotype annotations (phenotypic class, or the anatomical structure affected)

An elongating spermatid 0.8-1.2 mm in length, with a nucleus resembling a canoe.

Identifier: FBbt:00057003
Synonyms: canoe stage spermatid
Parent terms: is a elongation stage spermatid

Genes whose perturbation gives this phenotype (2):
- Hsp60C (Heat shock protein 60C): Hsp60C<KO> PMID:33177084
- Prosalpha6T (Proteasome alpha6 subunit, Testis-specific): Prosα6T<KO> PMID:33177084
